Structure: embryonic/larval anterior midgut
Species: Drosophila melanogaster
Database: Alliance of Genome Resources curated wild-type expression
Description: Anterior region of the embryonic/larval midgut.
Identifier: FBbt:00001883
Synonyms: anterior embryonic/larval midgut; anterior larval midgut
Parent terms: is a anterior endoderm derivative; is a gut section; part of embryonic/larval midgut; part of larval caeca region

Genes expressed here (104):
- Act5C (Actin 5C): (embryonic stage, transcript expression) PMID:2492241
- Adh (Alcohol dehydrogenase): (larval stage, transcript expression) PMID:2501128
- alpha-Est10 (alpha-Esterase-10): (wandering third instar larval stage, in situ reporter)
- amon (amontillado): (third instar larval stage, RNA in situ) PMID:21214272; (third instar larval stage, in situ reporter) PMID:21214272
- Ance (Angiotensin converting enzyme): (embryonic stage 10, northern) PMID:7547464; (embryonic stage 17, northern) PMID:7547464; 8 more
- Antp (Antennapedia): (embryonic stage 14, RNA in situ) PMID:1976090
- AP-2mu (Adaptor Protein complex 2, mu subunit): (embryonic stage 12, RNA in situ) PMID:10375633; (embryonic stage 10, RNA in situ) PMID:10375633; 9 more
- ATP7 (ATP7): (third instar larval stage, in situ reporter) PMID:18321764
- bowl (brother of odd with entrails limited): (embryonic stage 7, northern) PMID:8670819; (early extended germ band stage, northern) PMID:8670819; 5 more
- CCHa1 (CCHamide-1): (larval stage, immunohistochemistry) PMID:24850274
- CCHa2 (CCHamide-2): (larval stage, immunohistochemistry) PMID:24850274
- cdi (center divider): (embryonic stage 10, in situ reporter) PMID:10390152
- CG15096 (uncharacterized protein): (embryonic stage 16, RNA in situ) PMID:18255354; (embryonic stage 14, RNA in situ) PMID:18255354; 1 more
- CG42404 (uncharacterized protein): (wandering third instar larval stage, in situ reporter)
- Crk (Crk oncogene): (embryonic stage 9, northern) PMID:10072777; (embryonic stage 10, northern) PMID:10072777; 4 more
- CtsL1 (Cathepsin L1): (embryonic stage 16, RNA in situ) PMID:7851441; (third instar larval stage, RNA in situ) PMID:7851441
- CycE (Cyclin E): (embryonic stage, RNA in situ) PMID:8156587; (embryonic stage, in situ reporter)
- Delta (delta): (embryonic stage, immunohistochemistry) PMID:8330521; (embryonic stage, transcript expression) PMID:16453806
- Dg (Dystroglycan): (embryonic stage 15, immunohistochemistry) PMID:18820475; (embryonic stage 14, immunohistochemistry) PMID:18820475; 8 more
- Dh31 (Diuretic hormone 31): (third instar larval stage, immunohistochemistry) PMID:19319573
- dimm (dimmed): (third instar larval stage, RNA in situ) PMID:12642483
- dock (dreadlocks): (embryonic stage, in situ reporter)
- Dop2R (Dopamine 2-like receptor): (third instar larval stage, immunohistochemistry) PMID:17443795
- dpa (disc proliferation abnormal): (embryonic stage 13, RNA in situ) PMID:7489728; (embryonic stage 12, RNA in situ) PMID:7489728; 5 more
- drm (drumstick): (embryonic stage, in situ reporter) PMID:21425087; (embryonic stage, in situ reporter) PMID:19581445
- Dsp1 (Dorsal switch protein 1): (embryonic stage 13, RNA in situ) PMID:9883584
- dsx-c73A (doublesex cognate 73A): (embryonic stage 15, RNA in situ) PMID:18351665; (embryonic stage 17, RNA in situ) PMID:18351665; 1 more
- E2f1 (E2F transcription factor 1): (embryonic stage 13, RNA in situ) PMID:8674433
- emc (extra macrochaetae): (embryonic stage 13, northern) PMID:7947322; (gastrula stage, northern) PMID:7947322; 7 more
- esg (escargot): (wandering third instar larval stage, in situ reporter)
- Fer1HCH (Ferritin 1 heavy chain homologue): (larval stage, in situ reporter) PMID:26192321
- fkh (fork head): (embryonic stage 9, immunohistochemistry) PMID:2566386
- for (foraging): (third instar larval stage, in situ reporter) PMID:30303018
- Galphaf (G protein alpha subunit f): (embryonic stage, RNA in situ) PMID:7683429
- gbb (glass bottom boat): (embryonic stage 13, immunohistochemistry) PMID:1601181; (embryonic stage 12, RNA in situ) PMID:1601181; 7 more
- Gcn2 (Gcn2): (embryonic stage 12, northern) PMID:9139706; (embryonic stage 14, northern) PMID:9139706; 1 more
- Gfrl (Glial cell line-derived neurotrophic family receptor-like): (larval stage, in situ reporter) PMID:26053861
- grn (grain): (embryonic stage, RNA in situ) PMID:29518114
- H (Hairless): (embryonic stage, RNA in situ) PMID:1419850; (embryonic stage, transcript expression) PMID:1419850
- His3: (embryonic stage 13, RNA in situ) PMID:17135487
- Hr38 (Hormone receptor-like in 38): (embryonic stage, in situ reporter)
- Ilp3 (Insulin-like peptide 3): (third instar larval stage, in situ reporter) PMID:19319573
- jim (jim): (embryonic stage 15, immunohistochemistry) PMID:10446279
- jing (jing): (embryonic stage, RNA in situ) PMID:8104141; (embryonic stage, in situ reporter) PMID:8104141
- Kaz-m1 (Kazal-type protease inhibitor m1): (embryonic stage, RNA in situ) PMID:10072784
- kis (kismet): (wandering third instar larval stage, in situ reporter)
- Ldsdh1 (Lipid droplet subset dehydrogenase 1): (third instar larval stage, immunohistochemistry) PMID:28775149
- lic (licorne): (embryonic stage, RNA in situ) PMID:9584193
- LysD (Lysozyme D): (larval stage, northern) PMID:1588905
- mats (mob as tumor suppressor): (larval stage, immunohistochemistry) PMID:18472003
- mav (maverick): (embryonic stage 13, RNA in situ) PMID:10906462
- mei-W68 (meiotic W68): (wandering third instar larval stage, in situ reporter)
- mesh (mesh): (third instar larval stage, immunohistochemistry) PMID:22854041
- mew (multiple edematous wings): (embryonic stage, RNA in situ) PMID:8240969
- Mip (Myoinhibiting peptide precursor): (third instar larval stage, immunohistochemistry) PMID:19319573
- miple1 (midkine and pleiotrophin 1): (third instar larval stage, RNA in situ) PMID:25380037; (third instar larval stage, in situ reporter) PMID:25380037
- miple2 (midkine and pleiotrophin 2): (early third instar larval stage, RNA in situ) PMID:25380037
- Moca-cyp (Moca-cyp): (embryonic stage 11, immunohistochemistry) PMID:12154086; (extended germ band stage, RNA in situ) PMID:12154086; 10 more
- mod (modulo): (embryonic stage 11, protein expression) PMID:1425581; (embryonic stage 10, protein expression) PMID:1425581; 1 more
- Moe (Moesin): (wandering third instar larval stage, immunohistochemistry) PMID:17855510
- mtSSB (mitochondrial single stranded DNA-binding protein): (embryonic stage, northern) PMID:10788480
- Muc18B (Mucin 18B): (embryonic stage 13, RNA in situ) PMID:18725942
- Muc55B (Mucin 55B): (embryonic stage 16, RNA in situ) PMID:18725942; (embryonic stage 17, RNA in situ) PMID:18725942
- Mvl (Malvolio): (third instar larval stage, immunohistochemistry) PMID:16651563
- Myo61F (Myosin 61F): (late embryonic stage, immunohistochemistry) PMID:7589814
- NAAT1 (Nutrient Amino Acid Transporter 1): (third instar larval stage, RNA in situ) PMID:18718864
- ninaD (neither inactivation nor afterpotential D): (larval stage, in situ reporter) PMID:19325039; (wandering third instar larval stage, in situ reporter) PMID:23064556
- Npc1b (Niemann-Pick type C-1b): (third instar larval stage, in situ reporter) PMID:17339027
- Orcokinin (orcokinin): (larval stage, immunohistochemistry) PMID:24850274; (larval stage, in situ reporter) PMID:24850274
- p120ctn (p120 catenin): (embryonic stage, immunohistochemistry) PMID:12551951
- p38b (p38b MAP kinase): (embryonic stage, RNA in situ) PMID:9584193
- par-1 (par-1): (wandering third instar larval stage, in situ reporter)
- Pka-C1 (Protein kinase, cAMP-dependent, catalytic subunit 1): (wandering third instar larval stage, in situ reporter)
- put (punt): (embryonic stage 15, immunohistochemistry) PMID:8415726; (embryonic stage 16, immunohistochemistry) PMID:8415726; 1 more
- pyr (pyramus): (embryonic stage 11, RNA in situ) PMID:22609944
- Rab11 (Rab11): (third instar larval stage, immunohistochemistry) PMID:19039786
- Rala (Ras-like protein A): (wandering third instar larval stage, in situ reporter) PMID:21350007
- retn (retained): (embryonic stage 15, RNA in situ) PMID:8622680; (embryonic stage 16, RNA in situ) PMID:8622680
- RhoGEF2 (Rho guanine nucleotide exchange factor 2): (embryonic stage, in situ reporter)
- schlank (schlank): (embryonic stage 14, RNA in situ) PMID:21907829; (embryonic stage 15, immunohistochemistry) PMID:21907829; 2 more
- Scr (Sex combs reduced): (embryonic stage 17, in situ reporter) PMID:7713432; (embryonic stage, immunohistochemistry) PMID:7498737; 6 more
- SecCl (Secretory chloride channel): (third instar larval stage, in situ reporter) PMID:27172217
- Seipin (seipin): (larval stage, RNA in situ) PMID:21533227
- Sema5c (Semaphorin 5c): (embryonic stage 15, RNA in situ) PMID:10704872; (embryonic stage 17, RNA in situ) PMID:10704872; 2 more
- sgg (shaggy): (embryonic stage 16, in situ reporter) PMID:32760087
- shg (shotgun): (embryonic stage, in situ reporter)
- shn (schnurri): (embryonic stage 10, RNA in situ) PMID:7774017; (embryonic stage 9, RNA in situ) PMID:7774017; 1 more
- sNPF (short neuropeptide F precursor): (third instar larval stage, immunohistochemistry) PMID:19319573
- Socs36E (Suppressor of cytokine signaling at 36E): (embryonic stage 17, RNA in situ) PMID:12101419; (embryonic stage 16, RNA in situ) PMID:12101419
- speck (speck): (embryonic stage 17, RNA in situ) PMID:8901578; (embryonic stage 16, RNA in situ) PMID:8901578; 1 more
- SREBP (Sterol regulatory element binding protein): (third instar larval stage, in situ reporter) PMID:16753579
- Syx1A (Syntaxin 1A): (embryonic stage 16, immunohistochemistry) PMID:7834751; (embryonic stage 15, immunohistochemistry) PMID:7834751; 2 more
- tkv (thickveins): (embryonic stage 15, RNA in situ) PMID:8044839; (embryonic stage 14, RNA in situ) PMID:8044839; 2 more
- Tm1 (Tropomyosin 1): (wandering third instar larval stage, in situ reporter)
- trr (trithorax-related): (embryonic stage 12, RNA in situ) PMID:10354481
- tsh (teashirt): (embryonic stage, in situ reporter)
- Ttd14 (TRPL translocation defect 14): (embryonic stage, in situ reporter)
- TyrR (Tyramine receptor): (third instar larval stage, in situ reporter) PMID:25743690
- und (uninitiated): (gastrula stage, RNA in situ) PMID:10354468
- Vha68-2 (Vacuolar H[+] ATPase 68 kDa subunit 2): (embryonic stage, in situ reporter)
- vkg (viking): (embryonic stage, in situ reporter)
- vnd (ventral nervous system defective): (embryonic stage 13, RNA in situ) PMID:7628450; (embryonic stage 15, RNA in situ) PMID:7628450; 3 more
- wde (windei): (wandering third instar larval stage, in situ reporter)
- Zip89B (Zinc/iron regulated transporter-related protein 89B): (third instar larval stage, in situ reporter) PMID:26545796
